Set: Epicondylitis
Species: Homo sapiens
Database: Harmonizome dataset DISEASES Text-mining Gene-Disease Association Evidence Scores 2025
Description: A bone inflammation disease that results_in inflammation located_in epicondyle. (Human Disease Ontology, DOID_14087)
Set type: disease
Association: gene-disease associations from automated text-mining of biomedical literature
Measurement: association by text-mining

Genes (93):
- TNMD (tenomodulin)
- PRR4 (proline rich 4)
- TAC1 (tachykinin precursor 1)
- LAPTM4A (lysosomal protein transmembrane 4 alpha)
- COL5A1 (collagen type V alpha 1 chain)
- TGFB1 (transforming growth factor beta 1)
- SCX (scleraxis bHLH transcription factor)
- LIPN (lipase family member N)
- MKX (mohawk homeobox)
- GDF7 (growth differentiation factor 7)
- ACAN (aggrecan)
- DCN (decorin)
- COL1A1 (collagen type I alpha 1 chain)
- IL1B (interleukin 1 beta)
- MMP3 (matrix metallopeptidase 3)
- IGF1 (insulin like growth factor 1)
- FGF2 (fibroblast growth factor 2)
- TACR1 (tachykinin receptor 1)
- IL6 (interleukin 6)
- FGF8 (fibroblast growth factor 8)
- MMP13 (matrix metallopeptidase 13)
- FGF3 (fibroblast growth factor 3)
- FMOD (fibromodulin)
- FGF10 (fibroblast growth factor 10)
- FGF7 (fibroblast growth factor 7)
- FGF18 (fibroblast growth factor 18)
- BGN (biglycan)
- FGF22 (fibroblast growth factor 22)
- FGF16 (fibroblast growth factor 16)
- FGF6 (fibroblast growth factor 6)
- FGF20 (fibroblast growth factor 20)
- FGF17 (fibroblast growth factor 17)
- FGF5 (fibroblast growth factor 5)
- FGF9 (fibroblast growth factor 9)
- FGF4 (fibroblast growth factor 4)
- GDF5 (growth differentiation factor 5)
- TNF (tumor necrosis factor)
- IL1A (interleukin 1 alpha)
- NOS3 (nitric oxide synthase 3)
- CCN2 (cellular communication network factor 2)
- BMP2 (bone morphogenetic protein 2)
- PCNA (proliferating cell nuclear antigen)
- IL10 (interleukin 10)
- MMP1 (matrix metallopeptidase 1)
- COL3A1 (collagen type III alpha 1 chain)
- FN1 (fibronectin 1)
- PRG4 (proteoglycan 4)
- PF4 (platelet factor 4)
- CXCL8 (C-X-C motif chemokine ligand 8)
- KNG1 (kininogen 1)
- GDF6 (growth differentiation factor 6)
- PDGFA (platelet derived growth factor subunit A)
- EGF (epidermal growth factor)
- PF4V1 (platelet factor 4 variant 1)
- SCARF1 (scavenger receptor class F member 1)
- PDGFB (platelet derived growth factor subunit B)
- NGF (nerve growth factor)
- COMP (cartilage oligomeric matrix protein)
- CRP (C-reactive protein)
- THY1 (Thy-1 cell surface antigen)
- TGFB3 (transforming growth factor beta 3)
- PTGS2 (prostaglandin-endoperoxide synthase 2)
- UCHL1 (ubiquitin C-terminal hydrolase L1)
- THBS4 (thrombospondin 4)
- ADAMTS4 (ADAM metallopeptidase with thrombospondin type 1 motif 4)
- YIPF7 (Yip1 domain family member 7)
- ELN (elastin)
- ADAMTS2 (ADAM metallopeptidase with thrombospondin type 1 motif 2)
- TIMP1 (TIMP metallopeptidase inhibitor 1)
- GRIN1 (glutamate ionotropic receptor NMDA type subunit 1)
- ENG (endoglin)
- PIGC (phosphatidylinositol glycan anchor biosynthesis class C)
- VTN (vitronectin)
- COL27A1 (collagen type XXVII alpha 1 chain)
- ADAMTS5 (ADAM metallopeptidase with thrombospondin type 1 motif 5)
- COL11A1 (collagen type XI alpha 1 chain)
- BGLAP (bone gamma-carboxyglutamate protein)
- PERM1 (PPARGC1 and ESRR induced regulator, muscle 1)
- SOX9 (SRY-box transcription factor 9)
- PTPRC (protein tyrosine phosphatase receptor type C)
- HGF (hepatocyte growth factor)
- TRPV1 (transient receptor potential cation channel subfamily V member 1)
- BMP7 (bone morphogenetic protein 7)
- COL12A1 (collagen type XII alpha 1 chain)
- BDNF (brain derived neurotrophic factor)
- MRC1 (mannose receptor C-type 1)
- CD34 (CD34 molecule)
- COL14A1 (collagen type XIV alpha 1 chain)
- TPPP3 (tubulin polymerization promoting protein family member 3)
- INS (insulin)
- CD44 (CD44 molecule (IN blood group))
- SP6 (Sp6 transcription factor)
- MFAP5 (microfibril associated protein 5)
